# ncRNA transcription

Organism: Mus musculus
Source: miEAA, miRPathDB GO Biological process mature

microRNAs (3):
mmu-miR-206-3p mmu-miR-222-3p mmu-miR-1a-3p
